Organism: Homo sapiens
Source: Enrichr library Rare Diseases GeneRIF Gene Lists
Set type: genes associated with a disease
Resource: https://www.ncbi.nlm.nih.gov/gene/about-generif

Genes (122):
ABHD12, ACTG1, ADGRV1, AIFM1, ALMS1, ANKH, ANOS1, ATP6V1B1, BSND, CDH23, CEACAM16, CHD7, CHM, CIB2, CLCNKB, CLDN14, CLPP, CLRN1, COCH, COL11A2, COL1A1, COL2A1, COL4A5, COL4A6, DCAF17,
DIAPH1, DNMT1, EDNRB, EYA1, EYA4, FGF13, FGF3, GATA3, GIPC3, GJB2, GJB3, GJB6, GNPTAB, GRHL2, GSDME, HOXA1, HSD17B4, ILDR1, ITM2B, KCNA1, KCNE1, KCNQ1, KCNQ4, LARS2, LOXHD1,
LRTOMT, MARVELD2, MITF, MPZ, MT-CO1, MT-CO2, MT-ND5, MT-TL1, MT-TS1, MYH14, MYH9, MYO15A, MYO1A, MYO3A, MYO6, MYO7A, NDP, NFKB1, NLRP3, NR4A2, OPA1, OSBPL2, OTOF, P2RX2, PAX3,
PCDH15, PDZD7, PEX1, PEX6, PJVK, PMP22, POLG, POU3F4, POU4F3, PRPS1, PTPN11, PTPRQ, RAB40AL, SERAC1, SLC12A1, SLC17A8, SLC19A2, SLC26A2, SLC26A4, SLC29A3, SLC4A11, SLC52A2, SLITRK6, SMPX, SNAI2,
SOX10, TAS2R38, TBC1D24, TECTA, TGFB1, TIMM8A, TMC1, TMIE, TMPRSS3, TNFRSF11B, TP53, TP63, TP73, TPRN, TSPEAR, TWNK, TXNL4A, USH1C, USH1G, USH2A, WFS1, WHRN

Gene set: Familial deafness
